Organism: Escherichia coli K-12
Source: Gene Ontology annotations
Aspect: molecular function
Evidence codes: IEA electronic annotation

Genes annotated directly (1):
- fepC (ferric enterobactin ABC transporter ATP binding subunit): enables, IEA

GO term: ABC-type ferric-enterobactin transporter activity
Enables the transfer of a solute or solutes from one side of a membrane to the other according to the reaction: ATP + H2O + ferric-enterobactin(out) = ADP + phosphate + ferric-enterobactin(in).
Identifier: GO:0015624
Synonyms: ATP-dependent ferric-enterobactin transmembrane transporter activity; ferric-enterobactin ABC transporter
Parent terms: is a iron chelate transmembrane transporter activity; is a ABC-type transporter activity
